# H3K79me2_H1

Organism: Homo sapiens
Source: Harmonizome dataset Roadmap Epigenomics Histone Modification Site Profiles
Set type: histone modification site profile
Association: gene-histone modification site profile associations by modification of histone near gene in cell or tissue
Measurement: histone DNA-binding by ChIP-seq

Genes (585):
AAMP, ABCC5, ABITRAM, ACACA, ACAD11, ACAT2, ACTB, ACVR1B, ACY3, ADHFE1, ADIPOR1, AFG2B, AFMID, AIMP1, AIRIM, ALDH1B1, ALG8, ANAPC13, ANGEL1, AP3S1, AP4M1, APBB3, APEX1, ASAP1-IT1, ASCC1,
ATAD5, ATF4, ATG12, ATP5F1C, ATP5MK, ATP5PO, ATP6V1D, ATPAF2, B3GALT5-AS1, BAG1, BCCIP, BET1L, BLMH, BOLA3, BOLA3-DT, BRCA1, BRD8, BRD9, BSDC1, BTF3, BUB1, BUD31, C17orf100, C1orf50, C2CD2L,
C5orf22, C5orf34, CABIN1, CACNB1, CACNG8, CAPN10, CBR1, CBX3, CBX5, CCN1, CCT6A, CCT6A2P, CD24, CD99P1, CDH24, CDK5RAP2, CEBPZ, CENATAC, CENPK, CENPQ, CEP78, CHAC2, CHCHD1, CHML, CHMP5,
CHRM4, CITED2, CKS1B, CLN5, CLN6, CLPTM1L, CNOT7, COA4, COA5, COPA, COPG1, COPS7B, COX7C, CRLF2, CSKMT, CST11, CXCR6, DANCR, DBNDD1, DCTN5, DDA1, DDB2, DDX1, DDX5, DDX52,
DDX54, DESI1, DLAT, DNAAF10, DNAAF5, DNAJC7, DPY19L3, DROSHA, DUS2, DUSP3, ECT2, EDF1, EEF1G, EIF2A, EIF2S1, EIF4A3, ELP1, ELP2, EMC4, EME2, ERCC6L2-AS1, ESF1, ETV3, EXOC3L1, EXOSC3,
EXOSC4, EXOSC7, FABP1, FABP3, FAHD1, FAM162A, FAM91A1, FANCD2, FBXL6, FBXO21, FGFR1OP2, FHIP1B, FIS1, FKBP15, FKBP1B, FKBP4, FLII, FLJ42393, FOXA3, FOXRED1, GANAB, GAS5, GCC2, GFM2, GID4,
GLA, GLT8D1, GNRH2, GOLT1B, GOT1, GPATCH3, GPN3, GPR137C, GRAMD1B, GSTP1, GTF3C4, H3-3A, H3P6, HAGH, HECTD3, HELQ, HMGA1, HMGA2, HMGB2, HMGXB4, HMMR, HNRNPAB, HNRNPH2, HNRNPUL2, HNRNPUL2-BSCL2,
HOOK3, HSPA8, HSPD1, HSPE1, HSPE1-MOB4, ID2, IFNK, IFT20, ING1, INTS13, IRF2BPL, ISY1, ISY1-RAB43, JMJD1C, KARS1, KCNQ2, KIF13A, KIF20A, KIF5A, KIN, KRCC1, KRT18, LARP7, LGMN, LIAS,
LIN52, LLPH, LOC100131691, LOC100506023, LOC100506469, LOC100630918, LOC150776, LPCAT4, LPIN1, LRATD2, LRR1, LRRC23, LRRC41, LRRC42, LYSET, M6PR, MAIP1, MALSU1, MAP1S, MAP3K13, MARS1, MAT2A, MBTD1, MCEE, MCM7,
MCRS1, MED19, MED31, MESTIT1, METTL17, METTL4, MFSD11, MGAT2, MIB2, MIR124-1, MIR17, MIR19B1, MIR20A, MIR3190, MIR3193, MIR374A, MIR3939, MIR4254, MIR4529, MIR4646, MIR4647, MIR4657, MIR4774, MIR498, MIR545,
MIR636, MIR643, MIR92A1, MIR96, MLST8, MMP15, MMUT, MOAP1, MPHOSPH10, MRPL13, MRPL32, MRPL46, MRPL47, MRPS11, MRPS12, MRPS18C, MRPS34, MRRF, MTBP, MTCL1, MTF1, MTNAP1, MTRF1L, MYC, MYD88,
MYO19, MYO9A, MZT2A, NAT9, NBR2, NCAPH2, NCSTN, NDC80, NDOR1, NDUFAF5, NDUFB5, NDUFS8, NEDD8, NEDD8-MDP1, NEK9, NKIRAS1, NKIRAS2, NOL7, NPBWR2, NRIP3, NSA2, NSMCE2, NT5C3B, NT5DC2, NUCLEOLIN,
NUDC, NUDCD2, NUF2, NUP188, NUP50, NUP85, NUP88, ODR4, OFD1, ORC2, OSGEP, OTULIN, P3H1, P4HA3, PAAF1, PAK1, PARP6, PCDHGB7, PCSK9, PDCD11, PDK1, PEG10, PFAS, PHLDA1, PHLDA3,
PIGG, PIGW, PITHD1, PKDCC, PNKD, PNO1, POFUT4, POLH, POLR1C, POLR2M, POP1, POU6F1, PPP2R3C, PPP3CB, PPP4R1L, PPWD1, PRDX6, PRMT2IP, PRMT5, PRMT7, PRORP, PSMA2, PSMB4, PSMC6, PSMD2,
PSMD5, PSMD7, PSPC1, PSPH, PTMA, PYCR2, PYGO2, PYM1, QDPR, RAB22A, RAB5IF, RAD51AP1, RANBP1, RANGAP1, RARG, RBFA, RBIS, RBM4, RDH14, RECQL, REV3L, RFC2, RGS5, RIDA, RIMS2,
RNASE13, RNF175, RNF25, RPF2, RPL13, RPL15, RPL18, RPL22, RPL22L1, RPL24, RPL27A, RPL36, RPL4, RPL7, RPL9, RPS12, RPS13, RPS21, RPS26, RPS3A, RRN3, RSRP1, RTCB, RTF2, SARS2,
SBNO1, SCARNA27, SCN5A, SDHD, SEC61B, SECISBP2, SELENOV, SERP1, SERPING1, SETD3, SFT2D2, SGCE, SHC1, SLC25A3, SLC30A9, SLC31A1, SLC35A4, SLC38A12, SLC39A6, SLC4A8, SLC52A2, SLC7A6OS, SMIM12, SMIM15, SNHG12,
SNHG15, SNHG6, SNHG7, SNORA13, SNORA16A, SNORA26, SNORA3A, SNORA44, SNORA57, SNORA64, SNORA71B, SNORA71C, SNORA7B, SNORA9, SNORD10, SNORD100, SNORD105, SNORD110, SNORD15B, SNORD18B, SNORD18C, SNORD1C, SNORD2, SNORD45A, SNORD49A,
SNORD49B, SNORD50A, SNORD50B, SNORD52, SNORD56B, SNORD58A, SNORD58B, SNORD59A, SNORD61, SNORD7, SNORD72, SNORD82, SNORD83A, SNORD87, SNORD88A, SNRNP200, SNX17, SNX32, SOCS1, SOX2, SOX21, SPATA2, SPCS1, SPG7, SPHK2,
SPTBN2, SRM, SRP14, SRP54, SRP72, SRP9, SRPRA, SRSF2, STAMBP, STIP1, STK17B, STK36, STK4, SUDS3, SUGT1, SYF2, TADA2A, TAF1D, TAGLN, TBCEL, TBCK, TCP1, TERF2IP, TFIP11, TGS1,
THOC1, THUMPD2, TIMM8B, TK1, TMED2, TMED7, TMED7-TICAM2, TMEM147, TMEM150A, TMEM18, TMEM203, TMEM208, TMEM68, TMX2, TMX2-CTNND1, TOE1, TPM1, TPR, TRAPPC12, TRAPPC2, TRIML2, TRIP11, TRIP13, TRMT2A, TRMT6,
TRRAP, TSLIG1, TSN, TTYH1, TUBB2B, TUBB4B, TUBGCP4, TUBGCP6, TUFM, TXNDC16, TYMS, TYW5, UBE2M, UBE2QL1, UBLCP1, UBQLN4, UEVLD, UGGT2, UNC50, UQCR10, UQCRC2, UQCRH, UROD, UROS, UTP18,
VCF1, VPS37A, VPS37B, WASHC5, WDR26, WDR5B, XPO5, XTBD1, YBEY, YIPF3, YOD1, ZBED5, ZBTB37, ZDHHC3, ZFC3H1, ZGRF1, ZIC3, ZKSCAN4, ZMAT2, ZMAT5, ZMYND11, ZNF236, ZNF264, ZNF331, ZNF420,
ZNF431, ZNF506, ZNF526, ZNF542P, ZNF599, ZNF614, ZNF622, ZNF721, ZSCAN29, ZWILCH
